Organism: Homo sapiens
Source: Probes & Drugs

Targets (8):
- HSP90AA1 (heat shock protein 90 alpha family class A member 1): biochemical pActivity 5.87
- FTL (ferritin light chain): biochemical pActivity 4.75
- SKA: biochemical pActivity 5.74
- PF3D7_1443900: biochemical pActivity 5.81
- KMT2A (lysine methyltransferase 2A): biochemical pActivity 4.5
- RORC (RAR related orphan receptor C): biochemical pActivity 5.93
- ATM (ATM serine/threonine kinase): biochemical pActivity 6.15
- REP: biochemical pActivity 6.82

Compound: ML311
